Set: MP_ABNORMAL_RESPONSE_OF_HEART_TO_INDUCED_STRESS
Species: Mus musculus
Database: MSigDB 2026.2.Mm, Mammalian Phenotype Ontology
Description: change in the physiological response of the heart to induced stress such as cardiac hypertrophy due to mechanical pressure overload from aortic banding
Exact source: MP:0004484

Members (112):
- Mylk3 (myosin light chain kinase 3)
- Dsp (desmoplakin)
- Mapk8 (mitogen-activated protein kinase 8)
- Camk2d (calcium/calmodulin-dependent protein kinase II, delta)
- Klf15 (Kruppel-like transcription factor 15)
- Hint1 (histidine triad nucleotide binding protein 1)
- Adamtsl3 (ADAMTS-like 3)
- Mybpc3 (myosin binding protein C, cardiac)
- Cmtm3 (CKLF-like MARVEL transmembrane domain containing 3)
- Timp3 (tissue inhibitor of metalloproteinase 3)
- Plau (plasminogen activator, urokinase)
- Asph (aspartate-beta-hydroxylase)
- Camta2 (calmodulin binding transcription activator 2)
- Dffb (DNA fragmentation factor, beta subunit)
- Txnip (thioredoxin interacting protein)
- Thbs4 (thrombospondin 4)
- Nek6 (NIMA (never in mitosis gene a)-related expressed kinase 6)
- Klf5 (Kruppel-like transcription factor 5)
- Gata4 (GATA binding protein 4)
- Olr1 (oxidized low density lipoprotein (lectin-like) receptor 1)
- Tbc1d25 (TBC1 domain family, member 25)
- Emd (emerin)
- Glrx3 (glutaredoxin 3)
- Mlip (muscular LMNA-interacting protein)
- Dusp8 (dual specificity phosphatase 8)
- Myoz2 (myozenin 2)
- Flt1 (FMS-like tyrosine kinase 1)
- Ryr2 (ryanodine receptor 2, cardiac)
- Agtr2 (angiotensin II receptor, type 2)
- Ank2 (ankyrin 2, brain)
- Map3k1 (mitogen-activated protein kinase kinase kinase 1)
- Itgb1bp2 (integrin beta 1 binding protein 2)
- Gpr22 (G protein-coupled receptor 22)
- Bub1b (BUB1B, mitotic checkpoint serine/threonine kinase)
- Foxe3 (forkhead box E3)
- Tcap (titin-cap)
- Pde9a (phosphodiesterase 9A)
- Nox4 (NADPH oxidase 4)
- Tcf25 (transcription factor 25 (basic helix-loop-helix))
- Txndc5 (thioredoxin domain containing 5)
- Sod3 (superoxide dismutase 3, extracellular)
- Egln1 (egl-9 family hypoxia-inducible factor 1)
- Rps6ka2 (ribosomal protein S6 kinase A2)
- Chaer1 (cardiac hypertrophy associated epigenetic regulator 1)
- Maoa (monoamine oxidase A)
- Tlr4 (toll-like receptor 4)
- Acp1 (acid phosphatase 1, soluble)
- Ptgs2 (prostaglandin-endoperoxide synthase 2)
- Trpv1 (transient receptor potential cation channel, subfamily V, member 1)
- Plin5 (perilipin 5)
- Ppargc1a (peroxisome proliferative activated receptor, gamma, coactivator 1 alpha)
- Atp2a2 (ATPase, Ca++ transporting, cardiac muscle, slow twitch 2)
- Pla2g4a (phospholipase A2, group IVA (cytosolic, calcium-dependent))
- Mecp2 (methyl CpG binding protein 2)
- Nebl (nebulette)
- Timm50 (translocase of inner mitochondrial membrane 50)
- Cavin4 (caveolae associated 4)
- Itgb3 (integrin beta 3)
- Bnip3 (BCL2/adenovirus E1B interacting protein 3)
- Trim10 (tripartite motif-containing 10)
- Nfatc3 (nuclear factor of activated T cells, cytoplasmic, calcineurin dependent 3)
- Obscn (obscurin, cytoskeletal calmodulin and titin-interacting RhoGEF)
- Inpp5f (inositol polyphosphate-5-phosphatase F)
- Abcb10 (ATP-binding cassette, sub-family B member 10)
- Dusp14 (dual specificity phosphatase 14)
- Popdc2 (popeye domain containing 2)
- Stk11ip (serine/threonine kinase 11 interacting protein)
- Raf1 (Raf1 proto-oncogene, serine/threonine kinase)
- Pla2g10 (phospholipase A2, group X)
- Map3k5 (mitogen-activated protein kinase kinase kinase 5)
- Lrrc25 (leucine rich repeat containing 25)
- Myl2 (myosin, light polypeptide 2, regulatory, cardiac, slow)
- Cand2 (cullin associated and neddylation dissociated 2 (putative))
- Cand1 (cullin associated and neddylation disassociated 1)
- Esr2 (estrogen receptor 2 (beta))
- Nos1 (nitric oxide synthase 1, neuronal)
- Prkca (protein kinase C, alpha)
- Rassf1 (Ras association (RalGDS/AF-6) domain family member 1)
- Fam13b (family with sequence similarity 13, member B)
- Bcl2l13 (BCL2 like 13)
- Apln (apelin)
- Ldb3 (LIM domain binding 3)
- Creg1 (cellular repressor of E1A-stimulated genes 1)
- Atp5if1 (ATP synthase inhibitory factor subunit 1)
- Mtg1 (mitochondrial ribosome-associated GTPase 1)
- Jund (jun D proto-oncogene, AP-1 transcription factor subunit)
- Popdc1 (popeye domain cAMP effector 1)
- Grk5 (G protein-coupled receptor kinase 5)
- Ptgs1 (prostaglandin-endoperoxide synthase 1)
- Fhl1 (four and a half LIM domains 1)
- Akap13 (A kinase anchor protein 13)
- Slc9a1 (solute carrier family 9 (sodium/hydrogen exchanger), member 1)
- Csrp3 (cysteine and glycine-rich protein 3)
- Trpm2 (transient receptor potential cation channel, subfamily M, member 2)
- 2500002B13Rik (RIKEN cDNA 2500002B13 gene)
- Cpxm2 (carboxypeptidase X, M14 family member 2)
- Ppp3cb (protein phosphatase 3, catalytic subunit, beta isoform)
- Rcan1 (regulator of calcineurin 1)
- Hrc (histidine rich calcium binding protein)
- Plce1 (phospholipase C, epsilon 1)
- Esr1 (estrogen receptor 1 (alpha))
- Sfrp2 (secreted frizzled-related protein 2)
- Casq2 (calsequestrin 2)
- Dyrk1b (dual-specificity tyrosine phosphorylation regulated kinase 1b)
- Calm1 (calmodulin 1)
- Dusp6 (dual specificity phosphatase 6)
- Cdk5rap1 (CDK5 regulatory subunit associated protein 1)
- Erp44 (endoplasmic reticulum protein 44)
- Ednrb (endothelin receptor type B)
- Mir22 (microRNA 22)
- Ccdc51 (coiled-coil domain containing 51)
- Map3k2 (mitogen-activated protein kinase kinase kinase 2)
